# positive regulation of strand invasion

Organism: Gallus gallus
Source: Gene Ontology annotations
Aspect: biological process
Evidence codes: IEA electronic annotation

Any process that increases the rate, frequency or extent of strand invasion. Strand invasion is the process in which the nucleoprotein complex (composed of the broken single-strand DNA and the recombinase) searches and identifies a region of homology in intact duplex DNA. The broken single-strand DNA displaces the like strand and forms Watson-Crick base pairs with its complement, forming a duplex in which each strand is from one of the two recombining DNA molecules.

Genes annotated directly (1):
- WRN (Werner syndrome RecQ like helicase): involved in, IEA

Identifier: GO:0098530
Synonyms: positive regulation of Rad51-mediated strand invasion
Parent terms: is a positive regulation of DNA metabolic process; is a regulation of strand invasion
Regulates: positively regulates DNA strand invasion
